Organism: Homo sapiens
Source: miEAA, miRTarBase mature

microRNAs (1):
hsa-miR-148b-3p

microRNA set: KCNJ16
